Organism: Gallus gallus
Source: Gene Ontology annotations
Aspect: biological process
Evidence codes: IBA biological aspect of ancestor; IEA electronic annotation

Genes annotated directly (3):
- DOLK (dolichol kinase): involved in, IBA; IEA
- NUS1 (NUS1 dehydrodolichyl diphosphate synthase subunit): involved in, IEA; IBA
- SRD5A3 (steroid 5 alpha-reductase 3): involved in, IEA; IBA

Genes annotated directly: involved in, IEA (4):
DPM2, DHDDS, DPM1, DHRSX

GO term: dolichyl monophosphate biosynthetic process
The chemical reactions and pathways resulting in the formation of dolichyl monophosphate, a phosphorylated dolichol derivative.
Identifier: GO:0043048
Synonyms: dolichyl monophosphate anabolism; dolichyl monophosphate biosynthesis; dolichyl monophosphate formation; dolichyl monophosphate synthesis
Parent terms: is a phospholipid biosynthetic process
